Organism: Homo sapiens
Source: ChEA3 tissue library, osteoblast
Content: genes co-expressed with the factor in samples of this tissue

Co-expressed genes (300):
AC234582.2, SLC22A17, SIX5, BTBD2, OBSCN, RPL36A-HNRNPH2, SH3BP2, ZCCHC3, CHST2, RFX1, PNMA8B, CTF1, CHKB-CPT1B, MIR1915HG, CEBPB, MTA1, NIPAL4, DNM1, RP11-1035H13.3, LDB1, FZD2, MYPOP, COL27A1, PLD3, CCDC102A,
IRF2BPL, COL7A1, RAB11B, ADGRA2, TRIP10, ZNF497, ANO4, DLG4, NYNRIN, HIF3A, CLDN7, SLC75A1, SOCS1, HOXC12, EFS, GRAMD1A, UPF1, ZBTB7A, RP11-329A14.1, TMEM25, TMEM79, TOB2, RNASEK-C17orf49, GRIA1, OPRL1,
TNFSF13B, TLE1, BCRP1, OAF, RHOU, ARID3A, RNF44, EDNRB, POM121L1P, NYAP1, LRRC24, SALL1, PTK7, XPC, ACVRL1, SPRY1, AGRN, SCAF1, HCG4P3, ZBTB16, USF2, STRA6, TWIST1, ADM, ZFPM1,
ZNF865, RNF175, MGAT1, PER1, CEBPD, SLC26A6, DAB1, EBF4, CDC42EP5, FBLN5, ITPKC, PCDH8P1, NR2F6, RUSF1, TMEM259, PLEKHH3, FBLN1, CITED4, FBN2, POM121L3P, TBKBP1, CHST7, P2RY11, IER5, ITM2C,
ACSS1, PAX3, RP1-4G17.5, PISD, METTL25B, PPARG, IL17RC, WASH7P, OBSL1, CFD, MAOA, SLC39A1, AEBP1, STARD3, PITX1, SLC5A2, ZNF444, ZNF703, ZC3H4, RGCC, SBNO2, TTYH3, FOXF1, C3, MAMDC2,
DKK1, BICRA, WNT2, TWIST2, TNIP2, ARAP3, DGAT2, ADCY3, SERPING1, KDM6B, NKX6-2, GAA, CPSF1, ARMC12, C1QTNF1, RASSF4, FBRSL1, CRTC1, ZNF775, ZNF710, AMN, MAML3, PTK2B, SFRP1, PGS1,
JUND, AVIL, TMEM161A, HS6ST1P1, ZNF282, BCRP3, RP11-162P23.2, HDAC7, TMEM94, MKNK2, DPT, PBX2, ISL2, ARHGEF25, CTD-2576F9.1, HOXD11, PLEKHA6, HOXD10, PIK3R1, CTU1, CPT1B, CTDSP1, SNX19P2, GPR153, CSPG4P5,
ECEL1P2, TRIP6, GLDN, PTPRU, SEMA4B, CTC-260F20.3, LMTK3, PARP4P2, TCIM, SCAMP4, IRAK3, SYPL2, EVA1B, TSC22D4, CSNK1G2, PRR12, SERINC2, POR, JAK3, CD99, OBSCN-AS1, TYMP, BBC3, MAGEL2, SRRM3,
ADAM33, MAU2, HEXD, UCN, WNT11, PCOLCE, CFAP126, IRS2, RCOR2, THAP11, LPCAT1, ADRA1B, SVEP1, MAN2B1, TIGD5, CLIC6, F10, SOD3, ALDH1A1, PCED1A, PMS2P7, TKFC, RGS2, TNFRSF10C, FAM171A2,
BATF2, RP11-78F17.3, KRTAP10-9, TMEM240, TGFBR3L, CDIPT, SLC25A42, TSPAN5, MST1P2, ATXN7L2, CSF1, KRT38, S1PR3, SLC39A8, GBGT1, CIMAP1B, UBALD1, SCRIB, CD1D, TTTY25P, CST3, PDZK1IP1, OLFM4, TSPAN4, CIDEB,
THRA, TBX3, TDRD10, STK11, TMUB1, ZC3H3, AGAP3, NDN, RAB3D, TSPOAP1, SIM1, COL9A2, TBX4, RP11-290H9.2, SSPOP, KIAA2013, IFITM2, ZNF519P3, TNFRSF1A, OGFR, SERPINH1P1, TBX5, HOXA11, POU2AF3, SNCAIP,
CTBP1, SLC10A6, MEN1, FBLN2, RP11-578F21.10, CDC42EP4, ZNF579, FO538757.1, NAXD, CYP19A1, TNFAIP2, CLUHP1, CTD-2230M5.3, DEFB129, KRTAP13-6P, MED15P4, NDUFA5P8, RP11-715L17.1, RPL7AP12, TIMM17BP1, TRIM51DP, HSD17B1P1, DNAJB2, RP11-44N12.4, EPHB6

Transcription factor: SOX12 (SRY-box transcription factor 12)
